# dihydrolipoyllysine-residue glutaryltransferase activity

Organism: Rattus norvegicus
Source: Gene Ontology annotations
Aspect: molecular function
Evidence codes: ISO sequence orthology

Catalysis of the reaction: N6-[(R)-dihydrolipoyl]-L-lysyl-[protein] + glutaryl-CoA = CoA + N6-[(R)-S8-glutaryldihydrolipoyl]-L-lysyl-[protein].

Genes annotated directly (1):
- Dlst (dihydrolipoamide S-succinyltransferase): enables, ISO

Identifier: GO:0120571
Parent terms: is a acyltransferase activity, transferring groups other than amino-acyl groups
